Organism: Gallus gallus
Source: Gene Ontology annotations
Aspect: biological process
Evidence codes: IBA biological aspect of ancestor; IEA electronic annotation; IMP mutant phenotype

Genes annotated directly (4):
- MCIDAS (multiciliate differentiation and DNA synthesis associated cell cycle protein): involved in, IBA; IEA
- TALPID3: involved in, IMP PMID:23613203
- ZMYND10 (zinc finger MYND-type containing 10): involved in, IBA; IEA
- SPATA6 (spermatogenesis associated 6): involved in, IBA; IEA

Genes annotated directly: involved in, IBA (5):
- AHI1 (Abelson helper integration site 1)
- CFAP221 (cilia and flagella associated protein 221)
- DYL1 (dynein light chain 1 cytoplasmic)
- DYL2 (dynein light chain 2 cytoplasmic)
- LOC100858984 (dynein light chain 2, cytoplasmic-like)

Genes annotated directly: involved in, IEA (4):
DNAAF1, FOXJ1, LRRC6, SPAG17

Further genes annotated to more specific terms (30):
TTC12, CCDC146, CFAP20, CFAP97D1, TTLL1, SPEF2, CFAP65, TPGS1, MEIG1, ARMC2, CFAP44, IFT81, DNAH1, IQCG, CFAP54, DNALI1, DNAH3, DNAH12, ZMYND12, TTLL5, DRC7, C1HXORF59, CFAP61, CFAP58, CFAP206,
LRRC46, CFAP43, MNS1, CEP131, DZIP1

GO term: motile cilium assembly
The aggregation, arrangement and bonding together of a set of components to form a motile cilium.
Identifier: GO:0044458
Parent terms: is a cilium assembly
Child terms with annotated genes: sperm flagellum assembly (30)
